# PMC2575400__F2

Organism: Homo sapiens
Source: Harmonizome dataset PFOCR Pathway Figure Associations 2024
Set type: pathway
Association: protein-pathway associations extracted from figures in published literature
Measurement: association by literature curation

MiRNA Signature of Prion Induced Neurodegeneration (Pathway Figure Optical Character Recognition, )

Genes (10):
CASP3, CENPC, CP, DAZAP2, ETV6, KPNA3, SRP19, UBE2E3, UBE2G1, XBP1

Study: PMC2575400
Link: https://pfocr.wikipathways.org/figures/PMC2575400__F2.html
